# Coffin-Siris syndrome 5

Organism: Homo sapiens
Source: GenCC gene-disease validity submissions

Genes (1):
- SMARCE1 (SWI/SNF related BAF chromatin remodeling complex subunit E1): moderate (autosomal dominant, Ambry Genetics); strong (autosomal dominant, Labcorp Genetics (formerly Invitae)) PMID:22426308 PMID:23906836; strong (autosomal dominant, PanelApp Australia) PMID:22426308 PMID:23377182; strong (autosomal dominant, G2P) PMID:22426308

Identifier: MONDO:0014838
